Organism: Homo sapiens
Source: DGIdb

Targets (4):
- RET (ret proto-oncogene): TTD
- KIT (KIT proto-oncogene, receptor tyrosine kinase): TTD
- PDGFRA (platelet derived growth factor receptor alpha): TTD
- CSF1R (colony stimulating factor 1 receptor): TTD

Compound: Pyridine derivative 22
